# inner ear receptor cell differentiation (GO:0060113)

Organism: Danio rerio
Source: FishEnrichr library GO Biological Process 2018
Set type: genes annotated to a Gene Ontology biological process

Genes (21):
- atoh1a (atonal bHLH transcription factor 1a)
- atoh1b (atonal bHLH transcription factor 1b)
- atp2b1a (ATPase plasma membrane Ca2+ transporting 1a)
- camk2g1 (calcium/calmodulin dependent protein kinase II gamma 1)
- chm (CHM Rab escort protein)
- crb3a (crumbs cell polarity complex component 3a)
- dla (deltaA)
- dlx3b (distal-less homeobox 3b)
- dlx4b (distal-less homeobox 4b)
- mib1 (MIB E3 ubiquitin protein ligase 1)
- myo6b (myosin VIb)
- neurod1 (neuronal differentiation 1)
- pax2a (paired box 2a)
- pdzd7a (PDZ domain containing 7a)
- pdzd7b (PDZ domain containing 7b)
- sox2 (SRY-box transcription factor 2)
- stat3 (signal transducer and activator of transcription 3 (acute-phase response factor))
- ush1c (Usher syndrome 1C)
- vdrb (vitamin D receptor b)
- whrna (whirlin a)
- whrnb (whirlin b)
